Organism: Macaca mulatta
Source: Gene Ontology annotations
Aspect: molecular function
Evidence codes: IBA biological aspect of ancestor; IEA electronic annotation

Genes annotated directly (3):
- AARS2 (alanyl-tRNA synthetase 2, mitochondrial): enables, IEA; IBA
- AARS1 (alanyl-tRNA synthetase 1): enables, IEA; IBA
- LOC712203: enables, IEA

GO term: alanine-tRNA ligase activity
Catalysis of the reaction: ATP + L-alanine + tRNA(Ala) = AMP + diphosphate + L-alanyl-tRNA(Ala).
Identifier: GO:0004813
Synonyms: alanyl-tRNA synthetase activity
Parent terms: is a aminoacyl-tRNA ligase activity
